GO term: endothelial tube lumen extension
Species: Rattus norvegicus
Database: Gene Ontology annotations
Description: Any endothelial tube morphogenesis process by which the tube is increased in length.
Identifier: GO:0097498
Parent terms: is a endothelial tube morphogenesis
Aspect: biological process
Evidence codes: ISO sequence orthology

Genes annotated directly (2):
- Rhoa (ras homolog family member A): acts upstream of or within, ISO
- Stard13 (StAR-related lipid transfer domain containing 13): acts upstream of or within, ISO
